MP:0005223 abnormal dorsal-ventral polarity of the somites
Mus musculus, Enrichr library MGI Mammalian Phenotype 2017

Set type: genes associated with a phenotype

Genes (9):
Nrarp, Lrp6, Tbx18, Lfng, Pxn, Mib1, Psen1, Efnb2, Pofut1
